cytoplasmic lattice
Sus scrofa, Gene Ontology annotations

Fibrous structures of the mammalian ooplasm that store ribosomes and maternal proteins in insoluble form to prevent their degradation, activation and nuclear transfer.

Identifier: GO:0140095
Parent terms: is a intracellular membraneless organelle; part of ooplasm
Aspect: cellular component
Evidence codes: IEA electronic annotation

Genes annotated directly (2):
- A0A8W4FQ06: located in, IEA
- PADI6 (peptidyl arginine deiminase 6): is active in, IEA | located in, IEA
